# primary lobe of embryonic/larval lymph gland

Organism: Drosophila melanogaster
Source: Alliance of Genome Resources curated wild-type expression

Anterior-most and largest of the 3-6 lobe pairs of the third instar embryonic/larval lymph gland. These lobes are bulbous. Three distinct zones are identified: the medullary zone in the center, the cortical zone in the periphery and the posterior signaling center. At the late third instar the posterior signaling center functions as a stem-cell niche, the medullary zone contains quiescent prohemocytes, and the cortical zone the proliferating hemocytes (plasmatocytes) and procrystal and crystal cells.

Genes expressed here (6):
- tup (tailup): (embryonic stage 16, in situ reporter) PMID:35237606
- Col4a1 (Collagen type IV alpha 1): (larval stage, in situ reporter) PMID:12586708
- Pxn (Peroxidasin): (wandering third instar larval stage, immunohistochemistry) PMID:22951642
- asrij (asrij): (third instar larval stage, immunohistochemistry) PMID:22110713; (larval stage, immunohistochemistry) PMID:22110713
- trol (terribly reduced optic lobes): (second instar larval stage, in situ reporter) PMID:23510717
- Ugt36A1 (UDP-glycosyltransferase family 36 member A1): (larval stage, in situ reporter) PMID:22134547

Further genes annotated to more specific terms (28):
- Rheb (Ras homolog enriched in brain)
- Tep4 (Thioester-containing protein 4)
- Ser (Serrate)
- msn (misshapen)
- dome (domeless)
- Pten (Phosphatase and tensin homolog)
- ct (cut)
- Hml (Hemolectin)
- Akt (Akt kinase)
- lwr (lesswright)
- kn (knot)
- shg (shotgun)
- eater (eater)
- Antp (Antennapedia)
- N (Notch)
- yki (yorkie)
- lz (lozenge)
- Jupiter (jupiter)
- heix (heixuedian)
- odd (odd skipped)
- gig (gigas)
- wg (wingless)
- et (eye transformer)
- PPO1 (Prophenoloxidase 1)
- upd3 (unpaired 3)
- Thor (thor)
- Su(H) (Suppressor of Hairless)
- NimC1 (Nimrod C1)

Identifier: FBbt:00001669
Synonyms: anterior lymph gland pair; primary lymph gland lobe
Parent terms: is a embryonic/larval lymph gland
Child terms with annotated genes: posterior signaling center of lymph gland primary lobe (7); cortical zone of lymph gland primary lobe (17); medullary zone of lymph gland primary lobe (16)
